Organism: Homo sapiens
Source: Enrichr library DSigDB
Set type: genes related to a drug: targets, kinase assay hits, perturbation signatures and literature links
Resource: http://tanlab.ucdenver.edu/DSigDB/DSigDBv1.0/

Genes (24):
GAA, POLH, APOBEC3F, RECQL, WRN, GSK3A, RACGAP1, MCL1, POLI, PSIP1, FEN1, APOBEC3G, GSTO1, BAZ2B, POLK, TDP1, BLM, CASP6, POLB, XDH, KDM4E, ADRB2, GFER, ALPI

Gene list: 3-O-Methylquercetin TTD 00000808
